Organism: Homo sapiens
Source: ChEA3 tissue library, heart
Content: genes co-expressed with the factor in samples of this tissue

Co-expressed genes (300):
ETS2, CPNE8, SPRY1, PITPNC1, ELF1, IPMK, KLF6, FOSL2, MCL1, CLIC2, STOM, CCNH, FOXO1, UGCG, EDNRB, MAFF, UBE2D3, RBMS1, SAV1, CASP4, SBNO2, AGFG1, FAM43A, PTGER4, SPIDR,
SPTSSA, NAMPT, VAPA, SLC30A7, TMEM165, PELI1, CCL2, DCUN1D3, TCIM, TRIM38, FLT1, KDSR, RNF149, SOCS3, TGFBR3, DIMT1, NDRG1, CCDC71L, SLFN11, IL18R1, THBD, RAB33B, ARL13B, KLF7, NCK1,
SOAT1, TMBIM4, ZBTB21, IFNAR1, CCDC50, PPP3CA, CA13, LMBR1L, BEST1, SNTB2, UFM1, ADCY3, ANGPT2, BBIP1, RBMS3, SLC43A3, CNOT6L, ADAMTS4, ATG12, CDK17, EMP1, PRXL2C, GPR4, ACVRL1, PPP2R5E,
PTBP3, TBCCD1, ACER2, RNF114, SH3BP2, SMC5, ERP44, BATF3, POLR1F, BIRC3, CNIH4, IL6ST, SMIM12, ATP1B3, TMED5, SERTAD1, SPART, ZCCHC10, IL6R, KHDRBS3, PDE12, HIVEP3, TMEM39A, C9orf85, CDC42EP4,
TMEM243, PARP14, CLDND1, CYP1B1, RIPK2, PUS3, CEACAM1, ESYT2, PLPP3, TACC1, B3GNT5, RBM17, CSRNP1, NFKBIZ, NUDCD1, KCMF1, LYRM4, APOLD1, TMEM33, CHSY1, PLEKHG1, PDE8A, BCL3, SOWAHC, XIAP,
PPM1D, IFI16, CACUL1, MAN1A1, ACSBG1, HYPK, AIDA, NXT1, DNAJC3, XBP1, TGFBR2, ZNF395, SERP1, PNO1, RBM7, KCNMB3, GFPT2, FUT1, MITD1, DPYSL2, SREK1IP1, CD55, PLEKHA3, S1PR3, ARL4A,
FBXO45, LATS2, FBXO11, CCNY, MPLKIP, TNFRSF1A, REEP3, ISY1, TENT4B, LMAN1, CXCL2, TLCD2, CTBP2, ETV6, IL18BP, DEDD, PHYKPL, LEPROT, SPRED1, IL1R1, HNMT, CRK, TMEM154, ST8SIA4, LRRC28,
CEBPD, TM4SF1, IL3RA, PNPLA8, ZNF706, RAB11A, DHRSX, CCDC186, ARF6, TFPI, ALG2, TCF4, TBC1D30, FAM3C, PCDHB16, ADAMTS9, FBXO4, SOX7, AEBP2, CNIH1, S1PR2, SOX17, UBL3, PPARG, CYB5A,
PIGA, ARID4B, SSR1, TEP1, MPZL2, CHORDC1, ARID5B, MCUB, RHEB, SNRNP27, FES, SYS1, RUFY3, CWC25, IL4R, EIF3J, CNOT9, PDE10A, MTDH, TRAF3IP2, LARP1B, TCP1, USP12, SCD5, CAMK2N1,
CYTH1, HOOK3, FNDC3B, TC2N, IER3IP1, CEACAM8, NUMBL, EEF1AKMT2, HSH2D, CP, UIMC1, ZFP36, OSTF1, PTGIR, IGFLR1, RAB1A, RGS16, EPAS1, HNRNPF, KMT2E, SFT2D1, TMEM70, IFIH1, CTC-479C5.12, C3,
RNF13, LSM8, NUFIP2, SPATA6, ZNF394, LRG1, DOCK6, RAB8B, TTC39B, OAF, DNAJC25, PPIL4, SMNDC1, TYW2, RAB22A, WWTR1, LYSMD3, DNAH17, EPS8, DCN, PHC3, FLCN, IL1RAP, MTFR1, GBP2,
PTPN1, SPATS2L, LY75, RHOB, BET1, POMP, GGNBP2, JOSD1, SLC25A32, JDP2, HSPA1A, BZW1, IMMP2L, STEAP4, AK6, SAYSD1, CSTF2T, PGM2, CDC42, ZBTB7A, JAM3, TBPL1, ABI1, GRK5, SNX9

Transcription factor: PLSCR1 (phospholipid scramblase 1)
